TG(20:3(5Z,8Z,11Z)/20:4(8Z,11Z,14Z,17Z)/20:2n6)
Homo sapiens, Harmonizome dataset HMDB Metabolites of Enzymes

Link: http://www.hmdb.ca/metabolites/HMDB51324
Set type: metabolite
Association: protein-metabolite associations by manual literature curation
Measurement: association by literature curation

Genes (34):
MOGAT3, MOGAT2, CES1, PNLIPRP2, CPT1A, APOA1, CPT1B, CPT2, MOGAT1, CETP, MTTP, MGLL, PNLIP, P4HB, PNLIPRP1, LIPC, LPL, DGAT1, SLC27A1, LIPF, APOC3, CD36, CEL, PNPLA4, LIPE,
PNPLA3, PLB1, LIPG, APOB, LIPA, DGAT2, APOA4, APOE, APOA5
